# Spiral_organ

Organism: Homo sapiens
Source: Enrichr library Jensen TISSUES
Set type: genes or proteins expressed in a tissue or cell type
Resource: http://tissues.jensenlab.org/

Genes (23):
CHRNA4, CLDN14, FBXO2, FGFR3, GJB2, GJB3, ILDR1, KCNE1, KCNQ1, MYO3B, NOX3, NTRK3, OTOF, P2RX2, PJVK, PVALB, RPS19, SGCB, SKP1, SYNE4, TECTA, TECTB, TMPRSS3
